Organism: Homo sapiens
Source: Enrichr library Reactome 2022
Set type: genes taking part in a curated pathway
Resource: https://reactome.org/download-data

Genes (19):
- PRKAR1A (protein kinase cAMP-dependent type I regulatory subunit alpha)
- CALM1 (calmodulin 1)
- PRKAR2B (protein kinase cAMP-dependent type II regulatory subunit beta)
- NBEA (neurobeachin)
- ADCY1 (adenylate cyclase 1)
- PRKCA (protein kinase C alpha)
- ADCY5 (adenylate cyclase 5)
- ADCY9 (adenylate cyclase 9)
- ADCY8 (adenylate cyclase 8)
- PRKX (protein kinase cAMP-dependent X-linked catalytic subunit)
- ADCY2 (adenylate cyclase 2)
- ADCY4 (adenylate cyclase 4)
- PRKACG (protein kinase cAMP-activated catalytic subunit gamma)
- PRKACB (protein kinase cAMP-activated catalytic subunit beta)
- ADCY6 (adenylate cyclase 6)
- ADCY7 (adenylate cyclase 7)
- PRKAR2A (protein kinase cAMP-dependent type II regulatory subunit alpha)
- CREB1 (cAMP responsive element binding protein 1)
- PRKAR1B (protein kinase cAMP-dependent type I regulatory subunit beta)

Gene list: PKA-mediated Phosphorylation Of CREB R-HSA-111931
